regulation of cytokine-mediated signaling pathway
Homo sapiens, Harmonizome dataset GO Biological Process Annotations 2025

Any process that modulates the frequency, rate or extent of the cytokine mediated signaling pathway. (Gene Ontology, GO_0001959)

Link: http://amigo.geneontology.org/amigo/term/GO:0001959
Set type: biological process
Association: gene-biological process associations from curated gene annotations
Measurement: association by literature curation

Genes (41):
- CDC37 (cell division cycle 37, HSP90 cochaperone)
- PTPRC (protein tyrosine phosphatase receptor type C)
- CYLD (CYLD lysine 63 deubiquitinase)
- SPPL2A (signal peptide peptidase like 2A)
- AGPAT2 (1-acylglycerol-3-phosphate O-acyltransferase 2)
- TRIM44 (TRIM family member 44)
- PYCARD (PYD and CARD domain containing)
- SPHK1 (sphingosine kinase 1)
- IRAK1 (interleukin 1 receptor associated kinase 1)
- HIPK1 (homeodomain interacting protein kinase 1)
- GAS6 (growth arrest specific 6)
- AGPAT1 (1-acylglycerol-3-phosphate O-acyltransferase 1)
- MAPKAPK2 (MAPK activated protein kinase 2)
- CD24 (CD24 molecule)
- PTPN2 (protein tyrosine phosphatase non-receptor type 2)
- SPPL2B (signal peptide peptidase like 2B)
- SYK (spleen associated tyrosine kinase)
- IKBKB (inhibitor of nuclear factor kappa B kinase subunit beta)
- AXL (AXL receptor tyrosine kinase)
- MIB2 (MIB E3 ubiquitin protein ligase 2)
- SIGIRR (single Ig and TIR domain containing)
- TNFAIP3 (TNF alpha induced protein 3)
- TMC8 (transmembrane channel like 8)
- SHARPIN (SHANK associated RH domain interactor)
- PTPN6 (protein tyrosine phosphatase non-receptor type 6)
- CASP8 (caspase 8)
- SPATA2 (spermatogenesis associated 2)
- OTULIN (OTU deubiquitinase with linear linkage specificity)
- IRAK3 (interleukin 1 receptor associated kinase 3)
- PTPN11 (protein tyrosine phosphatase non-receptor type 11)
- ZBP1 (Z-DNA binding protein 1)
- CD74 (CD74 molecule)
- IRAK2 (interleukin 1 receptor associated kinase 2)
- PALM3 (paralemmin 3)
- TSLP (thymic stromal lymphopoietin)
- IL7 (interleukin 7)
- ULK1 (unc-51 like autophagy activating kinase 1)
- ZNF675 (zinc finger protein 675)
- PTPN1 (protein tyrosine phosphatase non-receptor type 1)
- IL36RN (interleukin 36 receptor antagonist)
- VRK2 (VRK serine/threonine kinase 2)
